GOBP_POSITIVE_REGULATION_OF_INSULIN_SECRETION_INVOLVED_IN_CELLULAR_RESPONSE_TO_GLUCOSE_STIMULUS
Mus musculus, MSigDB 2026.2.Mm, GO biological process

positive regulation of insulin secretion involved in cellular response to glucose stimulus

Exact source: GO:0035774

Members (62):
Crh, Tunar, Gpr39, Sybu, Fto, Pla2g6, C1qtnf12, Cacna1d, Aldoa, Rfx6, Trpa1, Arrb1, Baiap3, Trpm5, Adcy8, Cacna1e, Cacna2d1, Gnas, Cartpt, Camp, Ppp3cb, Prkn, Dynll1, Abcg1, Abcc8,
Camk2n1, Stx4a, Oxct1, Ncoa6, Bad, Pdx1, Slc25a12, Ghrl, Mpc2, Hif1a, Trpm4, Cacna1c, Rac1, Lrp1, Gpr68, Myh9, Atg7, Vsnl1, Nr1h4, C2cd2l, Slc2a2, Cacng4, Agt, Kif5b, Efna5,
Gpld1, Lepr, Gprc6a, Mrgpre, Osbp, Ppard, Hcfc1, Gpr27, Gcg, Nadk, Mlxipl, Sirt1
